# magnocellular superficial pretectal nucleus

Organism: Danio rerio
Source: Alliance of Genome Resources curated wild-type expression
Aspect: zebrafish anatomy

Diencephalic nucleus that is part of the superficial pretectum and is caudally contiguous with the caudal pretectal nucleus. Cells of the magnocellular superficial pretectal nucleus are slightly larger and more orderly around a central neuropil than those of the caudal pretectal nucleus. From Neuroanatomy of the Zebrafish Brain.

Genes expressed here (7):
- cadm2a (cell adhesion molecule 2a): (Adult, RNA in situ) PMID:18095341
- cadm2b (cell adhesion molecule 2b): (Adult, RNA in situ) PMID:18095341
- cadm3 (cell adhesion molecule 3): (Adult, RNA in situ) PMID:18095341
- cadm4 (cell adhesion molecule 4): (Adult, RNA in situ) PMID:18095341
- gad1b (glutamate decarboxylase 1b): (Adult, RNA in situ) PMID:19673006
- kiss1ra (KISS1 receptor a): (Adult, immunohistochemistry) PMID:31471710
- mir34a (microRNA 34a): (Adult, RNA in situ) PMID:17711588

Identifier: ZFA:0000235
Synonyms: magnocellular superficial pretectal nuclei
Parent terms: is a diencephalic nucleus; part of superficial pretectum
